# NKX1-2 (NK1 homeobox 2)

Organism: Homo sapiens
Source: ChEA3 tissue library, urinary
Content: genes co-expressed with the factor in samples of this tissue

Co-expressed genes (300):
CAMKV, STK26, CYP26A1, NPM1, CENPH, OTX2, PPP1CC, PRIM1, SOX2, MSH2, SLC16A1, VRK1, GET1P1, CCKBR, POLR3G, ZIC3, BUB1B, RIMS4, FEZF1, RND2, RMI2, ORC1, LIN28B, ADD2, WDHD1,
DNMT3B, GH2, FGFBP3, DESI2, SNCB, SLC27A6, ZDHHC22, UNG, NR6A1, DSCC1, SEPHS1, PPM1J, USP44, PAICS, SET, GPR19, LIN28A, RP11-423H2.1, PPAT, CDC6, ARHGAP19, DEPDC1B, L1TD1, C1orf94, SEPTIN3,
TMEM74, RHBDL3, FRAT2, RIMS3, NLN, TRIM71, FOXA3, CNMD, HNRNPA1, RP11-486M3.3, MTHFD2, NUDT10, BEND4, CDCA7L, TXLNG, KDM1A, KLHL23, DLGAP5, NDC1, WDCP, RP11-640N20.6, MCM6, KIF5A, NUP205, CDC25C,
PPIL1, PDK3, CUZD1, MSH6, GYG2, CRYGEP, ANOS1, HES3, RP11-554D14.2, FAM131B, MRPS27, DAZL, NUDT11, WNT8A, TMEM121B, RCC2, CCNG1, CCNA2, RP11-320A16.1, SAAL1, MCM4, RP11-547M24.1, PCGF6, NAE1, DDIAS,
TAF4B, RAN, TSR1, MCM3, CYP2A13, CRYBA4, NUP54, POLE2, OIP5, CHRNA9, ZIC2, NUP160, CCNJ, GFY, SCML2, GARIN1B, DNA2, CRIPTO, CCNB1, VRTN, NELL2, HTR1A, GPM6B, MASTL, UTP18,
USP39, PTPRZ1, NUP93, HSP90AB1, NKAIN1, TAF5, USP28, CPNE9, ZWILCH, BUB1, MAD2L1, TARS1, LRR1, CDC7, DCUN1D5, TERF1, CENPVL1, RP11-141O19.1, PHF5A, MSX2P1, CDC25A, ACAT2, SYT6, PSAT1, SYNDIG1L,
SLC7A3, EIF4E1B, CCT4, CSE1L, PPM1E, CCNB2, TRIM37, NLGN4X, AP1S2, SUPT16H, CLPSL2, PRPS1, MGME1, AGPAT5, GABRA5, LRRN1, RP5-1155K23.4, DTL, CFAP95, TTK, SALL2, BLM, JPH3, HNRNPC, PUS7,
CCDC63, RIT2, GABRB3, PHGDH, C1QBP, XRCC5, ZFP42, ERCC6L, KRTAP13-4, RAD51AP1, NUP133, SNRNP40, RFC4, DHX33, MARS1, OPTC, FEN1, HTR3A, NALF2, CHEK1, INTS13, BOD1, CCT8, SAE1, RFC3,
RPRD1A, BORA, IMPDH2, CACNG7, VPS33A, ZBTB39, RPL4, BTF3L4P2, TIMELESS, ZSCAN10, HLA-DPA3, RUMY4, PREP, DCLRE1A, GINS1, MAD2L2, RAB39A, LARS2, NKRF, NUP88, NOL11, HASPIN, NCAPG2, HAPLN4, ZNF398,
PSMD10, POU5F1, SLAIN1, RTN4IP1, IPO5, DPPA5, MCMBP, PROKR1, CDCA7, DIRAS1, RAB39B, CBX2, ZW10, NIF3L1, LOC102724560, XRCC6, SF3A3, DDX20, XPOT, AGTPBP1, LRRC40, RFC5, GLO1, PDCD2L, HAUS1,
LTA4H, TDP1, ART5, GPC4, NOLC1, AASS, PKIB, CTPS2, RPL39L, CPSF3, IGF2BP3, LARS1, GUCA1A, TRAP1, RRM1, GEMIN4, PCNA, UCMA, IQCB1, PARP1, SKA3, RP11-277E18.2, PMEL, LRAT, ALG8,
HCN4, CST11, GLS2, PRMT5, HMMR, RPA2, EXO1, RCC1, ADCYAP1R1, MTHFD1, LIN9, PSIP1, CHEK2, POLA1, AUNIP, KPNA2, SSRP1, NANOGP8, PRPSAP2, NAP1L3, DLAT, SERBP1, MAGEB3, KCNQ2, GPR139
